endosome organization
Xenopus laevis, Gene Ontology annotations

A process that is carried out at the cellular level which results in the assembly, arrangement of constituent parts, or disassembly of endosomes.

Identifier: GO:0007032
Synonyms: endosome organisation
Parent terms: is a vesicle organization; part of endomembrane system organization
Child terms with annotated genes: multivesicular body organization (2)
Aspect: biological process
Evidence codes: IEA electronic annotation; ISS sequence or structural similarity

Genes annotated directly: acts upstream of or within, IEA (6):
- pheta2.S (PH domain containing endocytic trafficking adaptor 2 S homeolog)
- XB5957062.L (provisional ortholog of pleckstrin homology domain containing A3 L homeolog)
- pheta2.L (PH domain containing endocytic trafficking adaptor 2 L homeolog)
- pheta1.L (PH domain containing endocytic trafficking adaptor 1 L homeolog)
- dnajc13.L (DnaJ heat shock protein family (Hsp40) member C13 L homeolog)
- dnajc13.S (DnaJ heat shock protein family (Hsp40) member C13 S homeolog)

Genes annotated directly: acts upstream of or within, ISS (6):
hook2.L, lamtor1.S, hook3.S, snx33.S, aktip.S, aktip.L

Further genes annotated to more specific terms (2):
- vps37b.L (VPS37B, ESCRT-I subunit L homeolog)
- vps37b.S (VPS37B, ESCRT-I subunit S homeolog)
